Curated Gene Ontology annotations of one organism
Evidence codes: IDA direct assay; ISS sequence or structural similarity

3-dehydroquinate synthase activity (molecular function, GO:0003856)
- aroB (3-dehydroquinate synthase): enables, ISS

GTPase activity (molecular function, GO:0003924)
- obg (GTPase Obg): enables, IDA PMID:21195156

ribosome binding (molecular function, GO:0043022)
- obg: enables, IDA PMID:21195156

transaldolase activity (molecular function, GO:0004801)
- tal (Transaldolase): enables, ISS

cytoplasm (cellular component, GO:0005737)
- aroB: located in, ISS
- obg: located in, IDA PMID:21195156

periplasmic space (cellular component, GO:0042597)
- tolB (Protein TolB homolog): located in, ISS

Organism: Chlamydia abortus S26/3
